wide pore channel activity (GO:0022829)
Caenorhabditis elegans, WormEnrichr library Coexpression Predicted GO Molecular Function 2018

Set type: genes predicted for the term from their co-expression with genes already linked to it

Genes (139):
mdl-1 sad-1 ccb-1 aex-3 bbs-1 unc-86 dyf-18 clhm-1 seb-3 sup-12 rrc-1 gar-2 shk-1 cpna-5 ric-19 kvs-5 rga-2 eps-8 kin-29 inx-10 inx-5 zfh-2 rgs-1 klc-2 unc-103
unc-73 lgc-27 unc-18 F13D11.4 unc-9 ptl-1 shw-1 clip-1 ceh-31 atgp-1 unc-82 lgc-20 dep-1 M03C11.1 cdk-14 tmc-2 dma-1 tax-6 nhr-43 nab-1 cka-2 asd-2 daf-19 aat-5 syd-9
twf-2 sem-4 camt-1 klp-3 unc-49 gbb-1 inx-6 mrp-1 ldb-1 lgc-39 nsy-4 tag-343 jnk-1 kin-2 F47G4.4 snf-1 H10E21.5 mec-2 ZC190.4 gar-3 ceh-22 lev-1 hif-1 nhr-3 unc-53
F21D12.3 inx-1 tpa-1 exc-7 abts-3 F10E7.9 cest-16 fut-8 shl-1 ttx-1 ckr-2 inx-13 unc-14 ttyh-1 C09D4.1 soc-2 syg-2 ptp-3 gpa-17 ptb-1 lin-18 unc-43 unc-115 inx-12 rhgf-2
unc-3 slo-1 unc-13 pde-4 plc-1 jmjd-3.1 cest-19 B0198.3 egl-30 egl-44 gid-2 unc-96 stn-1 acr-8 Y67D8C.9 sup-9 blmp-1 cfi-1 avr-14 aptf-1 efn-2 pitp-1 F26E4.3 unc-36 sfrp-1
F11E6.8 egl-19 unc-2 F43B10.1 cmk-1 mapk-15 gpa-7 egl-15 pef-1 cnb-1 syd-1 lin-14 hda-4 nhx-5
